Organism: Drosophila melanogaster
Source: Gene Ontology annotations
Aspect: biological process
Evidence codes: IMP mutant phenotype

Genes annotated directly (2):
- eIF3f1 (eukaryotic translation initiation factor 3 subunit f1): involved in, IMP (part of defense response to Gram-negative bacterium) PMID:38279019
- Sting (sting): involved in, IMP PMID:38363133

Shown not to apply (1):
- BaraA1 (Baramicin A1): involved in, IMP PMID:34432851

GO term: antibacterial innate immune response
An defense response against a bacteria mediated through an innate immune response. An innate immune response is mediated by germline encoded components that directly recognize components of potential pathogens.
Identifier: GO:0140367
Parent terms: is a defense response to bacterium; is a innate immune response
